# FOXD2-AS1

Organism: Homo sapiens
Source: miEAA, NPInter mature

microRNAs (2):
hsa-miR-185-3p, hsa-miR-6504-3p
